increased number of Howell-Jolly bodies
Mus musculus, Mouse Genome Informatics, Mammalian Phenotype annotations of single-gene genotypes

abnormal presence of basophilic nuclear remnants of condensed DNA (1 to 2 um in diameter) in circulating erythrocytes, typically seen in severe hemolytic anemias or after splenectomy; these inclusions are normally removed by the spleen but will persist in individuals with functional hyposplenia or asplenia

Identifier: MP:0010178
Synonyms: increased number of nuclear fragments in erythrocytes
Parent terms: is a abnormal erythrocyte morphology

Genes whose perturbation gives this phenotype (11):
- Gata1 (GATA binding protein 1): Gata1<tm2Sho>/Gata1<tm2Sho> PMID:12149188; Gata1<tm2Sho>/Y PMID:12149188
- Nfe2l2 (nuclear factor, erythroid derived 2, like 2): Nfe2l2<tm1Ywk>/Nfe2l2<tm1Ywk> PMID:15210949
- Tlx1 (T cell leukemia, homeobox 1): Tlx1<tm1Sjk>/Tlx1<tm1Sjk> PMID:7908720
- Myb (Myb proto-oncogene, transcription factor): Myb<boo>/Myb<boo> PMID:20610815
- Ppp1r15a (protein phosphatase 1, regulatory subunit 15A): Ppp1r15a<tm1.1Ajf>/Ppp1r15a<tm1.1Ajf> PMID:16478986
- Asxl1 (ASXL transcriptional regulator 1): Asxl1<tm1.1Mjxu>/Asxl1<tm1.1Mjxu> PMID:24255920
- Samd9l (sterile alpha motif domain containing 9-like): Samd9l<tm1Homy>/Samd9l<tm1Homy> PMID:24029230; Samd9l<tm1Homy>/Samd9l<+> PMID:24029230
- Cbfa2t3 (CBFA2/RUNX1 translocation partner 3): Cbfa2t3<tm1.1Swh>/Cbfa2t3<tm1.1Swh> PMID:18710942
- E2f4 (E2F transcription factor 4): E2f4<tm1Lees>/E2f4<tm1Lees> PMID:10983976; E2f4<tm1Jrn>/E2f4<tm1Jrn> PMID:10983977
- Sin3b (transcriptional regulator, SIN3B (yeast)): Sin3b<tm1.2Rdp>/Sin3b<tm1.2Rdp> PMID:18332431
- Smap1 (small ArfGAP 1): Smap1<tm1.1Sata>/Smap1<tm1.1Sata> PMID:23434593
